ATF3 (activating transcription factor 3) (part 1 of 5)
Homo sapiens, TFLink, small- and large-scale evidence

Targets (14643):
A1BG, A1CF, A2M, AAAS, AACS, AADAC, AADAT, AAGAB, AAK1, AAMDC, AAMP, AANAT, AAR2, AARD, AARS1, AARS2, AARSD1, AASDH, AASDHPPT, AASS, AATF, ABAT, ABCA1, ABCA10, ABCA13,
ABCA2, ABCA3, ABCA4, ABCA5, ABCA6, ABCA7, ABCA8, ABCA9, ABCB1, ABCB10, ABCB11, ABCB4, ABCB6, ABCB7, ABCB8, ABCB9, ABCC1, ABCC10, ABCC11, ABCC12, ABCC2, ABCC3, ABCC4, ABCC5, ABCC6,
ABCC9, ABCD1, ABCD3, ABCD4, ABCE1, ABCF1, ABCF2, ABCF3, ABCG1, ABCG2, ABCG5, ABCG8, ABHD1, ABHD10, ABHD11, ABHD12, ABHD13, ABHD14A, ABHD14A-ACY1, ABHD14B, ABHD15, ABHD16A, ABHD17A, ABHD17B, ABHD17C,
ABHD18, ABHD2, ABHD3, ABHD4, ABHD5, ABHD6, ABHD8, ABI1, ABI2, ABI3, ABI3BP, ABITRAM, ABL1, ABL2, ABLIM1, ABLIM2, ABLIM3, ABR, ABRACL, ABRAXAS1, ABRAXAS2, ABT1, ABTB1, ABTB2, ABTB3,
ACAA1, ACAA2, ACACA, ACACB, ACAD10, ACAD11, ACAD8, ACAD9, ACADM, ACADS, ACADSB, ACADVL, ACAP1, ACAP2, ACAP3, ACAT1, ACAT2, ACBD3, ACBD4, ACBD5, ACBD6, ACBD7, ACCS, ACCSL, ACD,
ACE, ACER1, ACER2, ACER3, ACHE, ACIN1, ACKR1, ACKR2, ACLY, ACMSD, ACO1, ACO2, ACOT1, ACOT11, ACOT12, ACOT13, ACOT2, ACOT6, ACOT7, ACOT8, ACOT9, ACOX1, ACOX2, ACOX3, ACOXL,
ACP1, ACP2, ACP3, ACP6, ACP7, ACRBP, ACSF2, ACSF3, ACSL1, ACSL3, ACSL4, ACSL5, ACSL6, ACSM3, ACSM4, ACSS1, ACSS2, ACSS3, ACTA1, ACTB, ACTBL2, ACTG1, ACTL6A, ACTL7A, ACTL8,
ACTMAP, ACTN1, ACTN2, ACTN3, ACTN4, ACTR10, ACTR1A, ACTR1B, ACTR2, ACTR3, ACTR3B, ACTR3C, ACTR5, ACTR6, ACTR8, ACTRT3, ACVR1, ACVR1B, ACVR1C, ACVR2A, ACVR2B, ACVRL1, ACY1, ACYP1, ACYP2,
ADA, ADAM10, ADAM11, ADAM15, ADAM17, ADAM19, ADAM2, ADAM22, ADAM23, ADAM28, ADAM29, ADAM30, ADAM33, ADAM9, ADAMTS1, ADAMTS10, ADAMTS13, ADAMTS14, ADAMTS15, ADAMTS17, ADAMTS18, ADAMTS20, ADAMTS3, ADAMTS4, ADAMTS5,
ADAMTS6, ADAMTS7, ADAMTSL3, ADAMTSL4, ADAMTSL5, ADAP1, ADAP2, ADAR, ADARB1, ADARB2, ADAT1, ADAT2, ADAT3, ADCK1, ADCK2, ADCK5, ADCY10, ADCY3, ADCY4, ADCY5, ADCY6, ADCY7, ADCY8, ADCY9, ADD1,
ADD2, ADD3, ADGRA3, ADGRB1, ADGRB2, ADGRB3, ADGRD1, ADGRE3, ADGRE5, ADGRF1, ADGRF2P, ADGRF3, ADGRF4, ADGRG1, ADGRG3, ADGRG6, ADGRG7, ADGRL1, ADGRL2, ADGRV1, ADH1A, ADH1B, ADH4, ADH5, ADHFE1,
ADI1, ADIG, ADIPOR1, ADIPOR2, ADIRF, ADISSP, ADK, ADM, ADNP, ADNP2, ADO, ADORA1, ADORA2A, ADORA3, ADPGK, ADPRH, ADPRHL1, ADPRM, ADPRS, ADRA1A, ADRA1B, ADRA1D, ADRA2A, ADRA2B, ADRA2C,
ADRB1, ADRM1, ADSL, ADSS1, ADSS2, ADTRP, AEBP1, AEBP2, AEN, AFAP1, AFAP1L1, AFDN, AFF1, AFF3, AFF4, AFG1L, AFG2A, AFG2B, AFG3L2, AFM, AFMID, AFP, AFTPH, AGA, AGAP1,
AGAP2, AGAP3, AGAP4, AGBL1, AGBL3, AGBL4, AGBL5, AGFG1, AGFG2, AGGF1, AGK, AGL, AGMO, AGO1, AGO2, AGO3, AGO4, AGPAT1, AGPAT2, AGPAT3, AGPAT4, AGPAT5, AGPS, AGR2, AGRN,
AGT, AGTPBP1, AGTR1, AGTRAP, AGXT, AHCTF1, AHCY, AHCYL1, AHCYL2, AHDC1, AHI1, AHNAK, AHNAK2, AHR, AHRR, AHSA1, AHSA2P, AHSG, AIDA, AIFM1, AIFM2, AIG1, AIM2, AIMP1, AIMP2,
AIP, AIPL1, AIRIM, AJM1, AJUBA, AK1, AK2, AK3, AK4, AK5, AK6, AK7, AK9, AKAP1, AKAP10, AKAP11, AKAP12, AKAP13, AKAP17A, AKAP19, AKAP3, AKAP4, AKAP5, AKAP6, AKAP7,
AKAP8, AKAP8L, AKAP9, AKIP1, AKIRIN1, AKIRIN2, AKNA, AKNAD1, AKR1A1, AKR1B1, AKR1B10, AKR1B15, AKR1C1, AKR1C3, AKR1D1, AKR1E2, AKR7A2, AKT1, AKT1S1, AKT2, AKT3, AKTIP, ALAD, ALAS1, ALB,
ALCAM, ALDH16A1, ALDH18A1, ALDH1A2, ALDH1A3, ALDH1B1, ALDH1L1, ALDH2, ALDH3A1, ALDH3A2, ALDH3B1, ALDH4A1, ALDH5A1, ALDH6A1, ALDH7A1, ALDH8A1, ALDH9A1, ALDOA, ALDOB, ALDOC, ALG1, ALG10, ALG10B, ALG11, ALG12,
ALG13, ALG14, ALG1L2, ALG2, ALG3, ALG5, ALG6, ALG8, ALG9, ALK, ALKBH1, ALKBH2, ALKBH3, ALKBH4, ALKBH5, ALKBH6, ALKBH7, ALKBH8, ALMS1, ALOX12, ALOX12B, ALOX15, ALOXE3, ALPK1, ALPK2,
ALPL, ALS2, ALS2CL, ALYREF, AMACR, AMBP, AMBRA1, AMD1, AMDHD1, AMDHD2, AMER1, AMER3, AMFR, AMH, AMIGO2, AMIGO3, AMMECR1, AMMECR1L, AMN, AMN1, AMOTL1, AMOTL2, AMPD2, AMPD3, AMPH,
AMT, AMZ1, AMZ2, ANAPC1, ANAPC10, ANAPC11, ANAPC13, ANAPC15, ANAPC16, ANAPC2, ANAPC4, ANAPC5, ANAPC7, ANG, ANGEL1, ANGEL2, ANGPT1, ANGPTL1, ANGPTL2, ANGPTL3, ANGPTL4, ANGPTL6, ANGPTL8, ANK1, ANK2,
ANK3, ANKAR, ANKDD1A, ANKDD1B, ANKEF1, ANKFY1, ANKH, ANKHD1, ANKHD1-EIF4EBP3, ANKIB1, ANKLE1, ANKLE2, ANKMY1, ANKMY2, ANKRA2, ANKRD1, ANKRD10, ANKRD11, ANKRD12, ANKRD13A, ANKRD13B, ANKRD13C, ANKRD13C-DT, ANKRD13D, ANKRD16,
ANKRD17, ANKRD18A, ANKRD18B, ANKRD2, ANKRD20A4P, ANKRD22, ANKRD23, ANKRD24, ANKRD26, ANKRD27, ANKRD28, ANKRD29, ANKRD31, ANKRD33, ANKRD33B, ANKRD34A, ANKRD35, ANKRD36, ANKRD36B, ANKRD37, ANKRD39, ANKRD40, ANKRD40CL, ANKRD42, ANKRD44,
ANKRD45, ANKRD46, ANKRD50, ANKRD52, ANKRD53, ANKRD54, ANKRD6, ANKRD62, ANKRD63, ANKRD65, ANKRD7, ANKRD9, ANKS1A, ANKS1B, ANKS3, ANKS4B, ANKS6, ANKUB1, ANKZF1, ANLN, ANO10, ANO2, ANO3, ANO4, ANO6,
ANO7, ANO8, ANO9, ANP32A, ANP32B, ANP32E, ANPEP, ANTKMT, ANTXR1, ANTXR2, ANTXRL, ANXA1, ANXA11, ANXA2, ANXA2R, ANXA3, ANXA4, ANXA5, ANXA6, ANXA7, ANXA9, AOAH, AOC1, AOC2, AOC3,
AOPEP, AOX1, AP1AR, AP1B1, AP1G1, AP1G2, AP1M1, AP1M2, AP1S1, AP1S2, AP1S3, AP2A1, AP2A2, AP2B1, AP2M1, AP2S1, AP3B1, AP3B2, AP3D1, AP3M1, AP3M2, AP3S1, AP3S2, AP4B1, AP4E1,
AP4M1, AP4S1, AP5B1, AP5M1, AP5S1, AP5Z1, APAF1, APBA1, APBA2, APBA3, APBB1, APBB1IP, APBB2, APBB3, APC, APC2, APCDD1, APCDD1L, APCS, APEH, APEX1, APEX2, APH1A, APH1B, API5,
APIP, APLF, APLN, APLP1, APLP2, APMAP, APOA1, APOA2, APOA5, APOB, APOBEC1, APOBEC3B, APOBEC3C, APOBEC3D, APOBEC3G, APOC1, APOC2, APOC3, APOC4, APOE, APOF, APOH, APOL2, APOL3, APOL6,
APOLD1, APOM, APOO, APOOL, APP, APPBP2, APPL1, APPL2, APRT, APTX, AQP1, AQP11, AQP3, AQP4, AQP5, AQP6, AQP7, AQP9, AQR, ARAF, ARAP1, ARAP2, ARAP3, ARB2A, ARC,
ARCN1, AREG, AREL1, ARF1, ARF3, ARF4, ARF5, ARF6, ARFGAP1, ARFGAP2, ARFGAP3, ARFGEF1, ARFGEF2, ARFGEF3, ARFIP1, ARFIP2, ARFRP1, ARG1, ARG2, ARGLU1, ARHGAP1, ARHGAP10, ARHGAP11A, ARHGAP11B, ARHGAP12,
ARHGAP15, ARHGAP17, ARHGAP18, ARHGAP19, ARHGAP21, ARHGAP22, ARHGAP23, ARHGAP24, ARHGAP25, ARHGAP26, ARHGAP27, ARHGAP28, ARHGAP29, ARHGAP30, ARHGAP32, ARHGAP33, ARHGAP4, ARHGAP40, ARHGAP42, ARHGAP44, ARHGAP45, ARHGAP5, ARHGAP6, ARHGAP8, ARHGAP9,
ARHGDIA, ARHGDIB, ARHGEF1, ARHGEF10, ARHGEF10L, ARHGEF11, ARHGEF12, ARHGEF15, ARHGEF16, ARHGEF17, ARHGEF18, ARHGEF19, ARHGEF2, ARHGEF25, ARHGEF26, ARHGEF28, ARHGEF3, ARHGEF37, ARHGEF39, ARHGEF4, ARHGEF40, ARHGEF6, ARHGEF7, ARHGEF9, ARID1A,
ARID1B, ARID2, ARID3A, ARID3B, ARID4A, ARID4B, ARID5A, ARID5B, ARIH1, ARIH2, ARIH2OS, ARK2C, ARK2N, ARL1, ARL10, ARL13B, ARL14, ARL14EP, ARL14EPL, ARL15, ARL16, ARL2, ARL2-SNX15, ARL2BP, ARL3,
ARL4A, ARL4C, ARL4D, ARL5A, ARL5B, ARL6, ARL6IP1, ARL6IP4, ARL6IP5, ARL6IP6, ARL8A, ARL8B, ARLN, ARMC1, ARMC10, ARMC12, ARMC2, ARMC3, ARMC5, ARMC6, ARMC7, ARMC8, ARMC9, ARMCX1, ARMCX2,
ARMCX3, ARMCX4, ARMCX5, ARMCX6, ARMH1, ARMH3, ARMH4, ARNT, ARNT2, ARPC1A, ARPC1B, ARPC2, ARPC3, ARPC4, ARPC4-TTLL3, ARPC5, ARPC5L, ARPIN, ARPIN-AP3S2, ARPP19, ARPP21, ARRB1, ARRB2, ARRDC1, ARRDC2,
ARRDC3, ARRDC4, ARSA, ARSB, ARSD, ARSF, ARSG, ARSJ, ARSK, ARSL, ART4, ART5, ARTN, ARV1, ARVCF, ARX, AS3MT, ASAH1, ASAH2, ASAH2B, ASAP1, ASAP2, ASB1, ASB10, ASB11,
ASB13, ASB14, ASB16, ASB2, ASB3, ASB4, ASB5, ASB6, ASB7, ASB8, ASB9, ASCC1, ASCC2, ASCC3, ASCL5, ASDURF, ASF1A, ASF1B, ASGR1, ASH1L, ASH2L, ASIC1, ASIC2, ASIC3, ASL,
ASMTL, ASNS, ASNSD1, ASPA, ASPH, ASPHD1, ASPHD2, ASPM, ASPNAT, ASPSCR1, ASRGL1, ASS1, ASTE1, ASTN2, ASXL1, ASXL2, ASXL3, ATAD1, ATAD2, ATAD2B, ATAD3A, ATAD3B, ATAD5, ATAT1, ATCAY,
ATE1, ATF1, ATF2, ATF3, ATF4, ATF5, ATF6, ATF6B, ATF7, ATF7-NPFF, ATF7IP, ATG10, ATG101, ATG12, ATG13, ATG14, ATG16L1, ATG16L2, ATG2A, ATG2B, ATG3, ATG4A, ATG4B, ATG4C, ATG4D,
ATG5, ATG7, ATG9A, ATG9B, ATIC, ATL1, ATL2, ATL3, ATM, ATMIN, ATN1, ATOH1, ATOH8, ATOSA, ATOSB, ATOX1, ATP10A, ATP10D, ATP11A, ATP11B, ATP13A1, ATP13A2, ATP13A3, ATP13A4, ATP1A1,
ATP1A2, ATP1A3, ATP1A4, ATP1B1, ATP1B3, ATP23, ATP2A1, ATP2A2, ATP2A3, ATP2B1, ATP2B2, ATP2B3, ATP2B4, ATP2C1, ATP2C2, ATP4A, ATP5F1A, ATP5F1B, ATP5F1C, ATP5F1D, ATP5F1E, ATP5IF1, ATP5MC1, ATP5MC2, ATP5MC3,
ATP5ME, ATP5MF, ATP5MF-PTCD1, ATP5MG, ATP5MJ, ATP5MK, ATP5PB, ATP5PD, ATP5PF, ATP5PO, ATP6AP1, ATP6AP1L, ATP6AP2, ATP6V0A1, ATP6V0A2, ATP6V0B, ATP6V0C, ATP6V0D1, ATP6V0D2, ATP6V0E1, ATP6V0E2, ATP6V1A, ATP6V1B2, ATP6V1C1, ATP6V1D,
ATP6V1E1, ATP6V1E2, ATP6V1F, ATP6V1G1, ATP6V1G2, ATP6V1G2-DDX39B, ATP6V1H, ATP7A, ATP7B, ATP8A1, ATP8B1, ATP8B2, ATP8B3, ATP8B4, ATP9B, ATPAF1, ATPAF2, ATPSCKMT, ATR, ATRAID, ATRIP, ATRN, ATRX, ATXN1, ATXN10,
ATXN1L, ATXN2, ATXN2L, ATXN3, ATXN7, ATXN7L1, ATXN7L2, ATXN7L3, ATXN7L3B, AUH, AUNIP, AUP1, AURKA, AURKAIP1, AURKB, AUTS2, AVEN, AVIL, AVL9, AVPI1, AVPR1A, AVPR1B, AVPR2, AXDND1, AXIN1,
AXIN2, AXL, AZGP1, AZI2, AZIN1, AZIN2, B2M, B3GALNT2, B3GALT4, B3GALT5, B3GALT6, B3GAT3, B3GLCT, B3GNT2, B3GNT3, B3GNT4, B3GNT5, B3GNT6, B3GNT7, B3GNT8, B4GALNT1, B4GALNT2, B4GALNT3, B4GALNT4, B4GALT1,
B4GALT2, B4GALT3, B4GALT4, B4GALT5, B4GALT6, B4GALT7, B4GAT1, B9D1, B9D2, BAALC, BAAT, BABAM1, BABAM2, BACE1, BACE2, BACH1, BACH2, BAD, BAG1, BAG3, BAG4, BAG5, BAG6, BAHCC1, BAHD1,
BAIAP2, BAIAP2L1, BAIAP2L2, BAIAP3, BAK1, BAMBI, BANF1, BANP, BAP1, BAP18, BARD1, BARHL1, BASP1, BATF, BATF2, BATF3, BAX, BAZ1A, BAZ1B, BAZ2A, BAZ2B, BBC3, BBIP1, BBLN, BBOF1,
BBOX1, BBS1, BBS10, BBS12, BBS2, BBS4, BBS5, BBS7, BBS9, BBX, BCAM, BCAP29, BCAP31, BCAR1, BCAR3, BCAS2, BCAS3, BCAS4, BCAT1, BCAT2, BCCIP, BCKDHA, BCKDHB, BCKDK, BCL10,
BCL11A, BCL11B, BCL2, BCL2A1, BCL2L1, BCL2L10, BCL2L11, BCL2L12, BCL2L13, BCL2L15, BCL2L2, BCL3, BCL6, BCL6B, BCL7B, BCL7C, BCL9, BCL9L, BCLAF1, BCO2, BCORL1, BCR, BCS1L, BDH1, BDH2,
BDKRB1, BDKRB2, BDNF, BDP1, BEAN1, BECN1, BEGAIN, BEND3, BEND4, BEND6, BEST1, BEST2, BEST3, BET1, BET1L, BEX1, BEX2, BEX3, BEX4, BEX5, BFAR, BFSP1, BFSP2, BGLAP, BHLHA15,
BHLHA9, BHLHE40, BHLHE41, BHMT, BHMT2, BICD1, BICD2, BICDL1, BICDL2, BICRA, BICRAL, BID, BIK, BIN1, BIN2, BIN3, BIRC2, BIRC3, BIRC5, BIRC6, BIRC7, BIVM, BIVM-ERCC5, BKGD, BLACE,
BLCAP, BLK, BLM, BLMH, BLNK, BLOC1S1, BLOC1S2, BLOC1S3, BLOC1S4, BLOC1S5, BLOC1S5-TXNDC5, BLOC1S6, BLTP1, BLTP2, BLTP3A, BLTP3B, BLVRA, BLVRB, BLZF1, BMAL1, BMAL2, BMERB1, BMF, BMI1, BMP1,
BMP2, BMP2K, BMP4, BMP8A, BMP8B, BMPER, BMPR1A, BMPR2, BMS1, BNC1, BNC2, BNIP1, BNIP2, BNIP3, BNIP3L, BNIP5, BOC, BOD1, BOD1L1, BOLA1, BOLA2, BOLA3, BOLL, BOP1, BORA,
BORCS5, BORCS6, BORCS7, BORCS7-ASMT, BORCS8, BPGM, BPHL, BPIFC, BPNT1, BPNT2, BPTF, BRAF, BRAP, BRCA1, BRCA2, BRCC3, BRD1, BRD10, BRD2, BRD3, BRD3OS, BRD4, BRD7, BRD8, BRD9,
BRDT, BRF1, BRF2, BRI3, BRI3BP, BRINP1, BRINP2, BRINP3, BRIP1, BRIX1, BRK1, BRME1, BRMS1, BRMS1L, BROX, BRPF1, BRPF3, BRSK1, BRSK2, BRWD1, BRWD3, BSCL2, BSDC1, BSG, BSN,
BSND, BSPRY, BST1, BST2, BTAF1, BTBD1, BTBD10, BTBD16, BTBD19, BTBD2, BTBD3, BTBD6, BTBD7, BTBD8, BTBD9, BTC, BTD, BTF3, BTF3L4, BTG1, BTG2, BTG3, BTK, BTN2A2, BTNL9,
BTRC, BUB1, BUB1B, BUB3, BUD13, BUD23, BUD31, BYSL, BZW1, BZW2, C10orf105, C10orf143, C10orf53, C10orf55, C10orf62, C10orf71, C10orf90, C11orf16, C11orf24, C11orf52, C11orf65, C11orf68, C11orf71, C11orf86, C11orf91,
C11orf96, C11orf98, C12orf42, C12orf43, C12orf57, C12orf60, C12orf76, C14orf119, C14orf132, C14orf93, C15orf40, C15orf61, C15orf62, C16orf46, C16orf54, C16orf86, C16orf95, C16orf96, C17orf100, C17orf107, C17orf113, C17orf58, C17orf75, C18orf21, C18orf32,
C18orf54, C19orf12, C19orf25, C19orf33, C19orf38, C19orf44, C19orf47, C19orf48P, C19orf53, C19orf73, C19orf81, C19orf85, C1D, C1GALT1, C1GALT1C1, C1GALT1C1L, C1orf105, C1orf116, C1orf122, C1orf146, C1orf159, C1orf167, C1orf174, C1orf198, C1orf21,
C1orf210, C1orf216, C1orf226, C1orf232, C1orf35, C1orf50, C1orf52, C1orf53, C1orf56, C1orf74, C1orf87, C1orf94, C1QA, C1QBP, C1QC, C1QL4, C1QTNF1, C1QTNF2, C1QTNF6, C1QTNF7, C1R, C1RL, C1S, C2, C20orf141,
C20orf96, C21orf58, C21orf91, C22orf23, C22orf31, C22orf39, C22orf46P, C2CD2, C2CD2L, C2CD3, C2CD4A, C2CD4D, C2CD5, C2orf15, C2orf42, C2orf68, C2orf69, C2orf72, C2orf76, C2orf78, C2orf81, C2orf92, C3, C3AR1, C3orf18,
C3orf22, C3orf38, C3orf52, C3orf62, C3orf86P, C4A, C4BPA, C4BPB, C4orf33, C4orf36, C4orf46, C4orf50, C4orf51, C4orf54, C5, C5AR1, C5orf15, C5orf22, C5orf24, C5orf34, C5orf46, C5orf47, C5orf52, C6, C6orf120,
C6orf132, C6orf136, C6orf141, C6orf47, C6orf52, C6orf58, C6orf62, C6orf89, C7orf25, C7orf57, C8A, C8B, C8G, C8orf33, C8orf44, C8orf48, C8orf58, C8orf74, C8orf76, C8orf82, C8orf88, C9, C9orf40, C9orf43, C9orf72,
C9orf78, C9orf85, CA11, CA12, CA13, CA14, CA2, CA4, CA5A, CA5B, CA8, CA9, CAAP1, CAB39, CAB39L, CABCOCO1, CABIN1, CABLES1, CABLES2, CABP1, CABYR, CACFD1, CACHD1, CACNA1A, CACNA1B,
CACNA1C, CACNA1D, CACNA1F, CACNA1G, CACNA1H, CACNA1S, CACNA2D1, CACNA2D3, CACNA2D4, CACNB1, CACNB3, CACNB4, CACNG2, CACNG6, CACNG8, CACTIN, CACUL1, CACYBP, CAD, CADM1, CADM3, CADPS, CADPS2, CAGE1, CALB1,
CALB2, CALCA, CALCB, CALCOCO1, CALCOCO2, CALCR, CALCRL, CALD1, CALHM2, CALHM3, CALHM5, CALM1, CALM2, CALM3, CALR, CALR3, CALU, CAMK1, CAMK1D, CAMK1G, CAMK2B, CAMK2D, CAMK2G, CAMK2N1, CAMK2N2,
CAMK4, CAMKK2, CAMKMT, CAMLG, CAMSAP1, CAMSAP2, CAMSAP3, CAMTA1, CAMTA2, CAND1, CAND2, CANT1, CANX, CAP1, CAP2, CAPG, CAPN1, CAPN10, CAPN11, CAPN12, CAPN13, CAPN14, CAPN15, CAPN2, CAPN3,
CAPN5, CAPN6, CAPN7, CAPN8, CAPNS1, CAPRIN1, CAPRIN2, CAPS, CAPS2, CAPZA1, CAPZA2, CAPZB, CARD10, CARD11, CARD14, CARD16, CARD19, CARD6, CARD8, CARD9, CARF, CARHSP1, CARINH, CARM1, CARMIL1,
CARMIL2, CARMIL3, CARNMT1, CARS1, CARS2, CASC3, CASD1, CASK, CASKIN2, CASP10, CASP14, CASP2, CASP3, CASP4, CASP6, CASP7, CASP8, CASP9, CASQ1, CASS4, CAST, CASTOR1, CASTOR2, CASTOR3P, CASZ1,
CAT, CATIP, CATSPER1, CATSPERB, CATSPERD, CATSPERE, CATSPERG, CAV1, CAV2, CAVIN1, CAVIN2, CAVIN3, CAVIN4, CBARP, CBFA2T2, CBFA2T3, CBFB, CBL, CBLB, CBLC, CBLL1, CBLN1, CBLN3, CBLN4, CBR1,
CBR3, CBR4, CBX1, CBX2, CBX3, CBX4, CBX5, CBX6, CBX7, CBX8, CBY1, CC2D1A, CC2D1B, CC2D2A, CC2D2B, CCAR1, CCAR2, CCBE1, CCDC102A, CCDC102B, CCDC106, CCDC107, CCDC110, CCDC112, CCDC117,
CCDC12, CCDC120, CCDC121, CCDC122, CCDC124, CCDC125, CCDC126, CCDC127, CCDC13, CCDC134, CCDC136, CCDC137, CCDC138, CCDC14, CCDC140, CCDC142, CCDC144A, CCDC144NL, CCDC146, CCDC148, CCDC149, CCDC15, CCDC150, CCDC152, CCDC157,
CCDC158, CCDC159, CCDC163, CCDC167, CCDC169, CCDC17, CCDC170, CCDC171, CCDC174, CCDC175, CCDC177, CCDC178, CCDC18, CCDC181, CCDC184, CCDC186, CCDC187, CCDC190, CCDC191, CCDC192, CCDC194, CCDC197, CCDC198, CCDC22, CCDC24,
CCDC25, CCDC28A, CCDC28A-AS1, CCDC28B, CCDC3, CCDC30, CCDC32, CCDC33, CCDC38, CCDC39, CCDC40, CCDC42, CCDC43, CCDC47, CCDC50, CCDC51, CCDC57, CCDC59, CCDC6, CCDC60, CCDC61, CCDC62, CCDC63, CCDC66, CCDC68,
CCDC69, CCDC7, CCDC70, CCDC71, CCDC71L, CCDC77, CCDC78, CCDC80, CCDC81, CCDC82, CCDC83, CCDC85A, CCDC85B, CCDC85C, CCDC86, CCDC87, CCDC88A, CCDC88B, CCDC88C, CCDC89, CCDC9, CCDC90B, CCDC91, CCDC92, CCDC93,
CCDC97, CCDC9B, CCER1, CCER2, CCHCR1, CCIN, CCK, CCKBR, CCL15, CCL15-CCL14, CCL16, CCL2, CCL20, CCL22, CCL24, CCL25, CCL26, CCL27, CCL3, CCL4, CCL4L1, CCL5, CCM2, CCM2L, CCN1,
CCN2, CCN3, CCN5, CCNA1, CCNA2, CCNB1, CCNB1IP1, CCNB2, CCNB3, CCNC, CCND1, CCND2, CCND3, CCNDBP1, CCNE1, CCNE2, CCNF, CCNG1, CCNG2, CCNH, CCNI, CCNI2, CCNJ, CCNJL, CCNK,
CCNL1, CCNL2, CCNO, CCNQ, CCNT1, CCNT2, CCNY, CCNYL1, CCP110, CCPG1, CCR10, CCR3, CCR7, CCRL2, CCS, CCSER1, CCSER2, CCT2, CCT3, CCT4, CCT5, CCT6A, CCT6B, CCT7, CCT8,
CCZ1, CCZ1B, CD109, CD14, CD151, CD163, CD163L1, CD164, CD164L2, CD1D, CD200, CD22, CD24, CD247, CD248, CD274, CD276, CD2AP, CD2BP2, CD300LB, CD300LG, CD302, CD320, CD34, CD37,
CD3D, CD3G, CD44, CD46, CD47, CD53, CD55, CD58, CD59, CD6, CD63, CD68, CD70, CD72, CD79B, CD82, CD83, CD8A, CD9, CD96, CD99, CD99L2, CDA, CDADC1, CDAN1,
CDC123, CDC14A, CDC14B, CDC16, CDC20, CDC20B, CDC23, CDC25A, CDC25B, CDC25C, CDC26, CDC27, CDC34, CDC37, CDC37L1, CDC40, CDC42, CDC42BPA, CDC42BPB, CDC42BPG, CDC42EP1, CDC42EP2, CDC42EP3, CDC42EP4, CDC42SE1,
CDC42SE2, CDC45, CDC50A, CDC5L, CDC6, CDC7, CDC73, CDCA2, CDCA3, CDCA4, CDCA5, CDCA7, CDCA7L, CDCA8, CDCP1, CDH1, CDH15, CDH16, CDH18, CDH2, CDH20, CDH23, CDH24, CDH26, CDH3,
CDH4, CDH5, CDH8, CDHR3, CDHR4, CDIN1, CDIP1, CDIPT, CDK1, CDK10, CDK11A, CDK11B, CDK12, CDK13, CDK14, CDK15, CDK16, CDK17, CDK18, CDK19, CDK2, CDK20, CDK2AP1, CDK2AP2, CDK3,
CDK4, CDK5, CDK5R1, CDK5R2, CDK5RAP1, CDK5RAP2, CDK5RAP3, CDK6, CDK7, CDK8, CDK9, CDKAL1, CDKL1, CDKL2, CDKL3, CDKL4, CDKL5, CDKN1A, CDKN1B, CDKN2A, CDKN2AIP, CDKN2B, CDKN2C, CDKN2D, CDKN3,
CDNF, CDO1, CDON, CDPF1, CDR2, CDR2L, CDRT4, CDS1, CDS2, CDT1, CDV3, CDYL, CDYL2, CEACAM16, CEACAM19, CEACAM21, CEACAM5, CEACAM7, CEBPA, CEBPB, CEBPD, CEBPE, CEBPG, CEBPZ, CEBPZOS,
CECR2, CELF1, CELF2, CELF3, CELF4, CELF6, CELSR1, CELSR2, CELSR3, CEMIP, CEMIP2, CEMP1, CENATAC, CENPA, CENPB, CENPBD1P, CENPC, CENPE, CENPF, CENPH, CENPI, CENPK, CENPL, CENPM, CENPN,
CENPO, CENPP, CENPQ, CENPS, CENPS-CORT, CENPT, CENPU, CENPV, CENPW, CENPX, CEP104, CEP112, CEP120, CEP126, CEP128, CEP131, CEP135, CEP15, CEP152, CEP162, CEP164, CEP170, CEP170B, CEP19, CEP192,
CEP20, CEP250, CEP290, CEP295, CEP295NL, CEP350, CEP41, CEP43, CEP44, CEP55, CEP57, CEP57L1, CEP63, CEP68, CEP70, CEP72, CEP76, CEP78, CEP83, CEP85, CEP89, CEP95, CEP97, CEPT1, CERCAM,
CERK, CERKL, CERS4, CERS5, CERS6, CERT1, CES1, CES2, CES3, CES4A, CES5A, CETN2, CETN3, CFAP100, CFAP107, CFAP119, CFAP126, CFAP144, CFAP157, CFAP161, CFAP184, CFAP20, CFAP206, CFAP20DC, CFAP210,
CFAP221, CFAP251, CFAP263, CFAP276, CFAP298, CFAP298-TCP10L, CFAP299, CFAP36, CFAP410, CFAP418, CFAP43, CFAP44, CFAP45, CFAP46, CFAP52, CFAP53, CFAP54, CFAP57, CFAP58, CFAP61, CFAP65, CFAP68, CFAP69, CFAP70, CFAP73,
CFAP74, CFAP90, CFAP91, CFAP92, CFAP95, CFAP96, CFAP97, CFAP97D1, CFAP99, CFB, CFDP1, CFH, CFHR3, CFHR4, CFHR5, CFI, CFL1, CFL2, CFLAR, CGAS, CGB1, CGB2, CGB3, CGB7, CGGBP1,
CGN, CGNL1, CGREF1, CGRRF1, CH25H, CHAC1, CHAC2, CHADL, CHAF1A, CHAF1B, CHAMP1, CHCHD1, CHCHD10, CHCHD2, CHCHD3, CHCHD4, CHCHD5, CHCHD6, CHCHD7, CHCT1, CHD1, CHD1L, CHD2, CHD4, CHD5,
CHD6, CHD7, CHD8, CHD9, CHDH, CHEK1, CHEK2, CHERP, CHFR, CHGA, CHGB, CHI3L1, CHI3L2, CHIC1, CHIC2, CHID1, CHIT1, CHKA, CHKB, CHKB-CPT1B, CHLSN, CHM, CHML, CHMP1A, CHMP1B,
CHMP2A, CHMP2B, CHMP3, CHMP4A, CHMP4B, CHMP4C, CHMP5, CHMP6, CHMP7, CHN1, CHN2, CHODL, CHORDC1, CHP1, CHPF, CHPF2, CHPT1, CHRAC1, CHRD, CHRDL1, CHRM1, CHRM4, CHRNA1, CHRNA2, CHRNA5,
CHRNA6, CHRNA7, CHRNA9, CHRNB1, CHRNB4, CHRND, CHRNE, CHST10, CHST11, CHST12, CHST14, CHST15, CHST5, CHST7, CHST9, CHSY1, CHSY3, CHTF18, CHTF8, CHTOP, CHUK, CHURC1, CHURC1-FNTB, CIAO1, CIAO2A,
CIAO2B, CIAO3, CIAPIN1, CIART, CIB1, CIB2, CIB3, CIB4, CIBAR1, CIBAR2, CIC, CIDEB, CIDEC, CIITA, CILK1, CILP2, CIMAP1B, CIMAP1C, CIMAP1D, CIMAP2, CIMAP3, CIMIP1, CIMIP2C, CIMIP5, CIMIP6,
CINP, CIP2A, CIPC, CIRBP, CIRSR, CISD1, CISD2, CISD3, CISH, CIT, CITED1, CITED2, CITED4, CIZ1, CKAP2, CKAP2L, CKAP5, CKB, CKLF, CKLF-CMTM1, CKM, CKMT2, CKS1B, CKS2, CLASP1,
CLASP2, CLASRP, CLBA1, CLCC1, CLCF1, CLCN1, CLCN2, CLCN3, CLCN4, CLCN5, CLCN6, CLCN7, CLCNKA, CLDN1, CLDN11, CLDN12, CLDN14, CLDN15, CLDN16, CLDN18, CLDN2, CLDN25, CLDN3, CLDN4, CLDN5,
CLDN6, CLDN7, CLDND1, CLEC11A, CLEC14A, CLEC16A, CLEC19A, CLEC1A, CLEC2B, CLEC2D, CLEC3A, CLEC3B, CLEC4E, CLGN, CLHC1, CLIC1, CLIC2, CLIC3, CLIC4, CLIC5, CLINT1, CLIP1, CLIP2, CLIP4, CLK1,
CLK2, CLK3, CLK4, CLMB, CLMN, CLMP, CLN3, CLN5, CLN6, CLN8, CLNS1A, CLOCK, CLP1, CLPB, CLPP, CLPSL2, CLPTM1, CLPTM1L, CLPX, CLSTN1, CLSTN3, CLTA, CLTB, CLTC, CLTCL1,
CLU, CLUH, CLUL1, CLXN, CLYBL, CMAS, CMBL, CMC1, CMC2, CMC4, CMIP, CMKLR2, CMPK1, CMPK2, CMSS1, CMTM3, CMTM4, CMTM5, CMTM6, CMTM7, CMTM8, CMTR1, CMTR2, CNBD2, CNBP,
CNDP2, CNEP1R1, CNGA1, CNGA3, CNGA4, CNGB1, CNGB3, CNIH1, CNIH2, CNIH3, CNIH4, CNKSR1, CNKSR3, CNN1, CNN2, CNN3, CNNM2, CNNM3, CNNM4, CNOT1, CNOT10, CNOT11, CNOT12, CNOT2, CNOT3,
CNOT4, CNOT6, CNOT6L, CNOT7, CNOT8, CNOT9, CNP, CNPPD1, CNPY1, CNPY2, CNPY3, CNPY4, CNR2, CNST, CNTD1, CNTFR, CNTLN, CNTN1, CNTN2, CNTN5, CNTNAP1, CNTNAP2, CNTNAP3B, CNTNAP5, CNTRL,
CNTROB, COA1, COA3, COA4, COA5, COA6, COA7, COA8, COASY, COBL, COBLL1, COCH, COG1, COG2, COG3, COG4, COG5, COG6, COG7, COG8, COIL, COL12A1, COL13A1, COL14A1, COL16A1,
COL17A1, COL18A1, COL19A1, COL1A1, COL1A2, COL20A1, COL21A1, COL24A1, COL27A1, COL2A1, COL4A1, COL4A2, COL4A3, COL4A4, COL4A5, COL4A6, COL6A1, COL6A2, COL6A3, COL7A1, COL8A1, COL9A1, COL9A2, COL9A3, COLEC10,
COLEC11, COLGALT1, COLGALT2, COMMD1, COMMD10, COMMD2, COMMD3, COMMD3-BMI1, COMMD4, COMMD5, COMMD6, COMMD7, COMMD8, COMMD9, COMT, COMTD1, COP1, COPA, COPB1, COPB2, COPE, COPG1, COPG2, COPRS, COPS2,
COPS3, COPS4, COPS5, COPS6, COPS7A, COPS7B, COPS8, COPS9, COPZ1, COPZ2, COQ10A, COQ10B, COQ2, COQ3, COQ4, COQ5, COQ6, COQ7, COQ8A, COQ8B, COQ9, CORIN, CORO1A, CORO1B, CORO1C,
CORO2A, CORO2B, CORO6, CORO7, CORO7-PAM16, COTL1, COX10, COX11, COX14, COX15, COX16, COX17, COX18, COX19, COX20, COX4I1, COX4I2, COX5A, COX5B, COX6A1, COX6A2, COX6B1, COX6B2, COX6C, COX7A2,
COX7A2L, COX7B, COX7C, COX8A, COXFA4, COXFA4L2, COXFA4L3, CP, CPA4, CPA5, CPA6, CPAMD8, CPAP, CPB1, CPB2, CPD, CPE, CPEB1, CPEB2, CPEB3, CPEB4, CPED1, CPLANE1, CPLANE2, CPLX1,
CPLX2, CPLX3, CPM, CPN1, CPN2, CPNE1, CPNE2, CPNE3, CPNE4, CPNE6, CPNE7, CPNE8, CPOX, CPPED1, CPQ, CPS1, CPSF1, CPSF2, CPSF3, CPSF4, CPSF4L, CPSF6, CPSF7, CPT1A, CPT1C,
CPT2, CPTP, CPVL, CPXM1, CR1, CR2, CRABP1, CRABP2, CRACD, CRACDL, CRACR2A, CRACR2B, CRADD, CRAMP1, CRAT, CRB2, CRB3, CRBN, CRCP, CREB1, CREB3, CREB3L1, CREB3L2, CREB3L3, CREB3L4,
CREB5, CREBBP, CREBL2, CREBRF, CREBZF, CREG1, CREG2, CRELD1, CRELD2, CREM, CRHR1, CRHR2, CRIM1, CRIP1, CRIPAK, CRIPT, CRISP2, CRISPLD1, CRISPLD2, CRK, CRKL, CRLF1, CRLF2, CRLF3, CRLS1,
CRMP1, CRNKL1, CROCC, CROT, CRP, CRPPA, CRTAM, CRTAP, CRTC1, CRTC2, CRY1, CRY2, CRYAB, CRYBA2, CRYBB1, CRYBB2, CRYBG1, CRYBG2, CRYBG3, CRYGS, CRYL1, CRYM, CRYZ, CRYZL1, CS,
CSAD, CSAG1, CSDC2, CSDE1, CSE1L, CSF1, CSF1R, CSF2RA, CSF2RB, CSF3, CSF3R, CSGALNACT1, CSGALNACT2, CSH2, CSHL1, CSK, CSKMT, CSMD1, CSMD2, CSMD3, CSNK1A1, CSNK1D, CSNK1E, CSNK1G1, CSNK1G2,
CSNK1G3, CSNK2A1, CSNK2A2, CSNK2B, CSPG4, CSPG5, CSPP1, CSRNP1, CSRNP2, CSRP1, CSRP2, CSRP3, CST6, CST9L, CSTA, CSTB, CSTF1, CSTF2, CSTF2T, CSTF3, CSTPP1, CT62, CTAGE1, CTBP1, CTBP2
